Hyperparathyroidism primary
Homo sapiens, Enrichr library Rare Diseases GeneRIF ARCHS4 Predictions

Set type: genes associated with a disease
Resource: https://www.ncbi.nlm.nih.gov/gene/about-generif

Genes (200):
SPHK1, NBL1, STAT3, TRIM8, SEC16A, MYO1D, RRBP1, MOGS, TRIP10, STAT6, ARHGEF11, TLN1, SURF4, RAB35, ENG, NAGLU, TNFRSF1A, MYH9, PNPLA6, CENPB, PXN, PTPN23, LASP1, LRP1, CD151,
SZRD1, INPPL1, DNM2, KHNYN, SERINC2, IL13RA1, ZSWIM8, RELB, NIBAN2, CAPN2, CHMP4B, RETSAT, FBRS, PPARD, ADAM15, HDLBP, TPM4, PHRF1, FURIN, ERGIC1, SPSB1, VDR, ANPEP, SRC, PXDC1,
RAB11FIP5, CLPTM1, TMEM127, BCL9L, TFE3, PNPLA2, IER3, NFE2L2, HELZ2, ABCC1, PFKFB3, EHBP1L1, SUPT6H, ANXA11, OGFR, IFNGR2, AGPAT3, TPCN1, METRNL, CAPNS1, PACSIN2, PLCB3, ANKRD52, GAA, RXRA,
SBNO2, CAST, SLC36A1, TBC1D2B, BLTP2, SLC4A2, TMBIM1, ARHGAP31, SNX33, TGFBR2, RRAS, RNF19B, PICALM, SDF4, CTSZ, SH3BP5L, NDST1, MAN2B1, TMEM63B, MYO9B, MINK1, PPP1R12C, PLXNB2, RIPK1, ELL,
FOSL2, RHOC, NOTCH2, LMNA, SLC16A3, ACTN1, CEBPB, TRIM25, ARHGEF2, LAMB2, KIAA2013, TEP1, TOM1, TIMP2, SQOR, STK40, SNX9, MMP14, AKT1, MYO1C, SEPTIN9, FLII, GNS, ZYX, APH1A,
NFKB2, ELF4, MAFK, GAK, ZC3H12A, WDR1, MVP, ARAP1, SLC9A1, UPF1, CHPF2, ANAPC2, CTDSP2, SUSD6, TAOK2, LRP10, NUCB1, MGAT1, GAS6, GNAI2, MYOF, LAMP1, PRKCD, EPAS1, ISY1-RAB43,
EHD1, INF2, ACSL1, TGOLN2, GRINA, ERF, TNS3, NFE2L1, CFB, ADGRA2, FCGRT, SECTM1, CANT1, ANO6, ABCD1, CTSA, TICAM1, ZDHHC5, GNB2, PPP1R18, PGAP6, CNOT12, ITPKC, MGAT4B, MBD2,
VASP, CAPN1, SLC38A10, CDC42BPB, RAB5C, ECE1, TNIP1, FAM120A, GRN, SQSTM1, SLC12A4, PIEZO1, SEC61A1, IGF2R, MAPKAPK2, PLXND1, CTDSP1, EHD2, ACTN4, H6PD, BCL3, SLC39A7, ZDHHC7, P4HB, EHD4
